GO term: L-tyrosine biosynthetic process
Species: Macaca mulatta
Database: Gene Ontology annotations
Description: The chemical reactions and pathways resulting in the formation of tyrosine, an aromatic amino acid, 2-amino-3-(4-hydroxyphenyl)propanoic acid.
Identifier: GO:0006571
Synonyms: tyrosine anabolism; tyrosine biosynthesis; tyrosine formation; tyrosine synthesis
Parent terms: is a aromatic amino acid biosynthetic process; is a erythrose 4-phosphate/phosphoenolpyruvate family amino acid biosynthetic process
Aspect: biological process
Evidence codes: IBA biological aspect of ancestor; IEA electronic annotation

Genes annotated directly (1):
- PAH (phenylalanine hydroxylase): involved in, IBA; IEA
